# URB2

Organism: Homo sapiens
Source: miEAA, NPInter mature

microRNAs (38):
hsa-miR-876-3p hsa-miR-1290 hsa-miR-548a-3p hsa-miR-3182 hsa-miR-186-3p hsa-miR-130b-3p hsa-miR-15b-5p hsa-miR-323b-3p hsa-miR-499a-3p hsa-miR-4320 hsa-miR-589-3p hsa-miR-548f-3p hsa-miR-448 hsa-miR-223-3p hsa-miR-548c-3p hsa-miR-217-5p hsa-miR-183-3p hsa-miR-509-3p hsa-miR-1915-3p hsa-miR-200b-3p hsa-miR-1264 hsa-miR-6807-3p hsa-miR-548e-3p hsa-miR-216a-3p hsa-miR-541-3p
hsa-miR-424-3p hsa-miR-509-3-5p hsa-miR-3121-3p hsa-miR-766-3p hsa-miR-4267 hsa-miR-10b-3p hsa-miR-597-5p hsa-miR-200a-3p hsa-miR-103b hsa-miR-3171 hsa-miR-153-3p hsa-miR-633 hsa-miR-628-3p
